Nasopharyngeal carcinoma
Homo sapiens, miEAA, MNDR precursor

microRNAs (78):
- hsa-let-7b
- hsa-mir-338
- hsa-mir-188
- hsa-mir-151a
- hsa-let-7f-1
- hsa-let-7e
- hsa-let-7i
- hsa-mir-449a
- hsa-let-7a-2
- hsa-mir-1207
- hsa-mir-145
- hsa-mir-18a
- hsa-mir-155
- hsa-mir-10b
- hsa-mir-204
- hsa-let-7a-3
- hsa-mir-200c
- hsa-mir-192
- hsa-mir-378a
- hsa-mir-143
- hsa-let-7g
- hsa-mir-183
- hsa-mir-421
- hsa-mir-100
- hsa-mir-200a
- hsa-mir-152
- hsa-mir-572
- hsa-mir-96
- hsa-mir-148a
- hsa-let-7f-2
- hsa-mir-17
- hsa-mir-144
- hsa-mir-29c
- hsa-mir-26b
- hsa-mir-342
- hsa-mir-214
- hsa-mir-200b
- hsa-mir-98
- hsa-mir-346
- hsa-mir-663b
- hsa-mir-1-1
- hsa-mir-451a
- hsa-mir-216b
- hsa-mir-93
- hsa-mir-9-1
- hsa-mir-222
- hsa-mir-185
- hsa-mir-328
- hsa-mir-216a
- hsa-mir-320a
- hsa-mir-379
- hsa-mir-663a
- hsa-mir-148b
- hsa-mir-212
- hsa-mir-497
- hsa-mir-133b
- hsa-mir-494
- hsa-mir-19a
- hsa-mir-141
- hsa-mir-217
- hsa-mir-506
- hsa-mir-1275
- hsa-mir-744
- hsa-mir-21
- hsa-mir-23b
- hsa-mir-99a
- hsa-mir-20a
- hsa-mir-223
- hsa-mir-375
- hsa-mir-16-1
- hsa-let-7d
- hsa-let-7c
- hsa-let-7a-1
- hsa-mir-149
- hsa-mir-34c
- hsa-mir-425
- hsa-mir-34b
- hsa-mir-539
